# MP:0000751 myopathy

Organism: Mus musculus
Source: Enrichr library MGI Mammalian Phenotype 2017
Set type: genes associated with a phenotype

Genes (40):
- Dmpk (dystrophia myotonica-protein kinase)
- Cacna1s (calcium channel, voltage-dependent, L type, alpha 1S subunit)
- Tpp1 (tripeptidyl peptidase I)
- Klhl40 (kelch-like 40)
- Dmd (dystrophin, muscular dystrophy)
- Gaa (glucosidase, alpha, acid)
- Scn4a (sodium channel, voltage-gated, type IV, alpha)
- Cav3 (caveolin 3)
- Plec (plectin)
- Notch3 (notch 3)
- Ryr1 (ryanodine receptor 1, skeletal muscle)
- Lama2 (laminin, alpha 2)
- Des (desmin)
- RNR2
- Cryab (crystallin, alpha B)
- Col4a1 (collagen, type IV, alpha 1)
- Ldb3 (LIM domain binding 3)
- Trim32 (tripartite motif-containing 32)
- Obscn (obscurin, cytoskeletal calmodulin and titin-interacting RhoGEF)
- Ar (androgen receptor)
- Scn8a (sodium channel, voltage-gated, type VIII, alpha)
- Apobec2 (apolipoprotein B mRNA editing enzyme, catalytic polypeptide 2)
- Comp (cartilage oligomeric matrix protein)
- mt-Co1 (cytochrome c oxidase I, mitochondrial)
- Col6a1 (collagen, type VI, alpha 1)
- Fhl1 (four and a half LIM domains 1)
- Tcap (titin-cap)
- Slc25a4 (solute carrier family 25 (mitochondrial carrier, adenine nucleotide translocator), member 4)
- Col13a1 (collagen, type XIII, alpha 1)
- Col6a3 (collagen, type VI, alpha 3)
- Ank1 (ankyrin 1, erythroid)
- Samd4 (sterile alpha motif domain containing 4)
- Plau (plasminogen activator, urokinase)
- Itga7 (integrin alpha 7)
- Csrp3 (cysteine and glycine-rich protein 3)
- Mtm1 (X-linked myotubular myopathy gene 1)
- Vcp (valosin containing protein)
- Col15a1 (collagen, type XV, alpha 1)
- Agrn (agrin)
- Stmn1 (stathmin 1)
